GO term: fatty acid catabolic process
Species: Candidozyma auris
Database: Gene Ontology annotations
Description: The chemical reactions and pathways resulting in the breakdown of a fatty acid, any of the aliphatic monocarboxylic acids that can be liberated by hydrolysis from naturally occurring fats and oils. Fatty acids are predominantly straight-chain acids of 4 to 24 carbon atoms, which may be saturated or unsaturated; branched fatty acids and hydroxy fatty acids also occur, and very long chain acids of over 30 carbons are found in waxes.
Identifier: GO:0009062
Synonyms: fatty acid breakdown; fatty acid catabolism; fatty acid degradation
Parent terms: is a fatty acid metabolic process; is a lipid catabolic process; is a monocarboxylic acid catabolic process
Child terms with annotated genes: fatty acid beta-oxidation (5)
Aspect: biological process
Evidence codes: IEA electronic annotation

Genes annotated directly (1):
- B9J08_000949: acts upstream of or within, IEA

Further genes annotated to more specific terms (5):
- B9J08_003628
- CJI97_002401
- CJI97_003701
- CJI97_002402
- B9J08_001741
